TP53 22127205 ChIP-Seq IMR90 Human
Homo sapiens, Enrichr library ChEA 2022

Study: PMID:22127205
Set type: target genes near binding peaks of a transcription factor in ChIP experiments
Resource: https://maayanlab.cloud/chea3/

Genes (766):
AARS2, ABCB6, ABCB9, ABCF2, ABHD1, ABHD5, ABL1, ACAD11, ACADVL, ACAP1, ACBD6, ACSF2, ACTA2, ACTB, ACTBL2, ACTN4, ADAM15, ADAM19, ADIPOR1, ADPGK, ADRB2, AEBP2, AEN, AFAP1L1, AGAP1,
AGL, AGPS, AIMP1, AKAP10, AKAP13, AKAP6, AKAP9, ALAD, ALDH3A1, ALOX5, AMBRA1, AMOTL2, AMZ2, ANKHD1, ANKHD1-EIF4EBP3, ANKRD11, ANKRD12, ANKRD17, ANKZF1, AP4S1, APAF1, APBB2, APBB3, APOLD1, ARCN1,
ARHGAP22, ARHGAP23, ARHGAP26, ARHGEF12, ARHGEF3, ARID3A, ARID3B, ARL2, ARL8B, ARSG, ASB16, ASCC3, ASTN2, ASXL3, ATAD2B, ATF3, ATG4A, ATG9A, ATL1, ATN1, ATP2A2, ATRIP, ATXN7L3, AXL, B3GAT2,
BACH1, BANF2, BAX, BBC3, BBS9, BCAS3, BCL2L1, BEST4, BICD1, BIN2, BLOC1S2, BTBD19, BTG2, C2CD4A, CA9, CAMK2D, CAMK4, CAPN12, CAPNS1, CAPZA2, CC2D1A, CCDC158, CCDC47, CCDC51, CCDC57,
CCDC85B, CCND2, CCNG1, CCNG2, CD180, CD70, CD79A, CDC42BPB, CDC42EP3, CDC50A, CDC73, CDH16, CDKL1, CDKN1A, CDS2, CEND1, CEP68, CES2, CFAP144, CFTR, CGREF1, CHAD, CHD9, CHI3L2, CHMP4A,
CHMP7, CHPF2, CHRM4, CIMIP2A, CLDN1, CLEC18B, CLK3, CLRN3, CLUL1, CMBL, COL11A2, COL13A1, COL1A1, COL2A1, CORT, COX18, COX5A, COX6A1, COX6B2, CPA1, CPA2, CPA5, CPEB2, CPM, CR1L,
CREB3, CRELD1, CRLF1, CROCC, CSPG4, CSRP1, CTF1, CTSW, CUEDC1, CWF19L1, CYP3A4, CYP3A7, DCAF12, DCK, DCP1A, DCP1B, DCST1, DCST2, DCUN1D3, DDB2, DDX41, DDX42, DEAF1, DENND2D, DENND5B,
DERL3, DGCR6, DGKH, DGKZ, DHDH, DHRS1, DHX37, DLG4, DMRTC2, DNAJA1, DNAJC22, DNAJC5B, DOK3, DPEP3, DRAM1, DRAP1, DRC5, DSE, DSN1, DVL2, E2F7, EBNA1BP2, EDC3, EDEM1, EDF1,
EDN2, EEA1, EFCAB5, EFNA4, EFR3A, EGFL7, EGFLAM, EI24, EIF3K, EIF3L, EIF4EBP3, EIF5A, ELFN2, ELK3, ELOVL2, ENO2, ENOSF1, ENTPD6, EPHA2, EPHB2, EPHB4, EPS8L2, ERBB2, EVC, EVI5L,
EXOC3, FADS6, FAM13C, FARP2, FAS, FASN, FBRS, FBXL14, FBXL18, FBXL19, FBXO22, FBXW4, FCHO2, FDXR, FER, FGFR1, FHL2, FIBCD1, FIBP, FITM2, FLAD1, FOSL1, FOXN3, FRG2C, FRMD4A,
FRMD8, FSCN1, FST, FTL, FTSJ3, GABARAP, GADD45A, GAL3ST4, GAN, GAS6, GATC, GBA2, GBE1, GCC2, GDF15, GDNF, GHDC, GLB1L, GLG1, GLIPR2, GLRX2, GML, GNG12, GNG7, GNRH2,
GPATCH1, GPC1, GPC2, GPC3, GPHN, GPM6A, GPR180, GPS2, GPX1, GRB7, GRIN2C, GSDMA, GSN, GYS1, HAAO, HAUS6, HCRT, HDAC11, HECW1, HELZ, HEPHL1, HGFAC, HNRNPUL1, HOXA3, HOXA4,
HOXA5, HOXA6, HPDL, HS3ST3B1, HSD17B8, HSF2BP, IGF2BP2, IGFL2, IGFL3, IKBIP, IKZF3, IL11, IL17RC, IL33, INHA, INPP5B, INPP5K, IPO4, IQCE, IQCH, IRF2BP2, ISG20, ISYNA1, ITGAM, ITPA,
JAG1, JUN, KBTBD6, KCNC2, KCNH4, KCNJ12, KCNK18, KCNN4, KCTD18, KDM6A, KIF2A, KISS1R, KITLG, KLHL12, KLHL25, KNDC1, KRT222, LACTB, LAPTM5, LASP1, LATS2, LBX1, LENEP, LGR6, LIF,
LIMA1, LMNA, LMNB1, LOXHD1, LRFN4, LRP1, LRRC25, LRRC47, LRRC8B, LSG1, LSM3, LTBR, LYPD4, LYPD5, LYST, M6PR, MAD1L1, MAK16, MAMDC4, MAN1C1, MANEAL, MAP4, MAP4K4, MAPK10, MAST4,
MCM4, MCPH1, MDK, MDM2, MDP1, MED26, MED4, METAP1, MEX3B, MFSD2A, MGAT2, MGRN1, MICALL1, MINPP1, MKLN1, MLLT10, MOAP1, MRAP2, MRPS23, MRPS26, MRPS31, MSI2, MTF1, MTHFD1L, MTMR10,
MUTYH, MYO1C, MYO1E, MYO3B, N4BP2, NAALADL1, NAB2, NACC2, NAP1L4, NAV3, NBPF1, NEGR1, NEK7, NEURL1B, NEURL4, NEUROD2, NF1, NFKBIZ, NHLH2, NHS, NKX2-6, NKX3-1, NOTCH1, NOTCH3, NPM2,
NR4A2, NRBP2, NRG1, NSFL1C, NSUN2, NT5C1B, NUDCD2, NUDT15, OAT, OBSL1, OC90, OR52K2, OSBPL3, OSM, P2RY2, PAIP1, PAK6, PALLD, PANX1, PARP12, PC, PCBD2, PCNA, PDGFC, PDGFRA,
PDLIM7, PDSS2, PGD, PGF, PGPEP1, PHC1, PHF12, PHF14, PHF20, PHF23, PHLDA3, PHLDB1, PHPT1, PI4KA, PKD2L1, PKN2, PLCB2, PLCG2, PLEKHF2, PLEKHG1, PLEKHG7, PLK2, PLK3, PLN, PLS1,
PLXDC1, PLXNB1, PLXNB2, PMAIP1, PNPLA2, PODNL1, POFUT3, POLE2, POLE3, POLR2I, POU2F3, POU3F1, PPDPF, PPM1D, PPP1R1B, PPP4R1, PRC1, PRDM1, PREB, PRKAG2, PRKAR1B, PRKCE, PRKDC, PRODH, PRR14,
PRR5, PRR5-ARHGAP8, PRRT3, PRSS12, PRX, PSD2, PSMC5, PSMD3, PTCH2, PTEN, PTK6, PTP4A1, PTPN14, PTPN6, PTPRA, PTPRM, PUF60, PUM1, PXDN, QRFP, RAB10, RAB1A, RAB42, RABGGTA, RANGAP1,
RAP2B, RARRES1, RASL11A, RBBP4, RBPJ, RCC2, RCCD1, RCE1, RCN1, RDH14, REC8, RECK, REV3L, RGP1, RGS12, RGS8, RHOA, RHOBTB2, RHPN2, RILP, RILPL1, RIMS2, RING1, RPL21, RPL23,
RPL36AL, RPLP2, RPP25, RPS19, RPS27L, RPTOR, RRAD, RRAGA, RRAGD, RRBP1, RRM2, RRM2B, RRP1B, RSAD1, RSBN1L, RSF1, RTKN, RTN3, RTP1, RUNX3, RXRB, S100A2, S100A3, SAC3D1, SACK1C,
SACS, SAE1, SAMD12, SBF2, SCAMP1, SCAND1, SCARF1, SCIN, SCN2B, SCN4B, SCNN1A, SCRIB, SCRT2, SDF2, SDK2, SEC61A1, SERTAD1, SERTAD3, SESN1, SESN2, SEZ6, SF3A3, SGCB, SHROOM3, SIAH2,
SIRPB2, SKA3, SKI, SLC12A2, SLC12A4, SLC16A3, SLC25A15, SLC25A22, SLC25A45, SLC2A8, SLC30A1, SLC34A3, SLC35A4, SLC35E4, SLC38A10, SLC38A2, SLC39A7, SLC43A2, SLC4A11, SLC5A5, SLC9A3, SMAD3, SMAGP, SMARCB1, SMARCD2,
SMARCD3, SMARCE1, SMOC1, SMTN, SMU1, SMYD3, SNAP29, SNX15, SORCS2, SPAG9, SPATA18, SPATS2, SPEN, SPR, SQLE, SRA1, SRC, SRD5A1, SRXN1, SSBP4, STAG3, STARD3, STARD4, STAT5B, STAT6,
STAU2, STEAP3, STK17A, STK24, STK25, STOM, STRN3, SULT1C4, SUPT6H, SUSD1, SYNC, SYNE1, TBC1D22B, TBC1D4, TBCB, TBCK, TBX2, TCF23, TCN2, TCP11L1, TESK2, TFDP1, TGDS, TGFBI, TGFBR3,
TGM1, THBS2, TKT, TLE1, TLN1, TM9SF1, TMEFF1, TMEM106C, TMEM130, TMEM150B, TMEM217, TMEM44, TMEM80, TMUB2, TNFRSF10A, TNFRSF10B, TNFRSF10C, TNFRSF10D, TNRC18, TOE1, TP53INP1, TPM2, TPX2, TRANK1, TRIAP1,
TRIM22, TRIM32, TRIM5, TRIM55, TRIT1, TRNAU1AP, TRPC1, TRPM1, TRPV4, TRRAP, TSGA10, TSLIG3B, TSPAN14, TSSK4, TUSC3, TXNDC15, TYMS, UBA52, UBE2G2, UBE2J1, UBE2Q2, UBN2, UBR5, UBTF, UBXN2A,
UGCG, ULK2, UNC45A, UNC5B, UPF1, USP10, USP4, USP6, UST, UTF1, VAC14, VAMP4, VAPA, VAV2, VENTX, VOPP1, VPS13C, WDR43, WDR54, XPC, XPO7, YAP1, YRDC, YWHAH, ZBED4,
ZBTB7B, ZC3H7B, ZFAND2B, ZMAT3, ZNF205, ZNF250, ZNF337, ZNF397, ZNF506, ZNF572, ZNF594, ZNF654, ZNF79, ZNFX1, ZSCAN10, ZSWIM4
